cytochrome o ubiquinol oxidase complex
Pseudomonas aeruginosa PAO1, Gene Ontology annotations

A protein complex that possesses cytochrome o ubiquinol oxidase activity; consists of four polypeptide subunits and associated prosthetic groups.

Identifier: GO:0009319
Parent terms: is a cytochrome complex; is a respiratory chain complex; is a transmembrane transporter complex; is a oxidoreductase complex
Aspect: cellular component
Evidence codes: IBA biological aspect of ancestor

Genes annotated directly (2):
- cyoC (cytochrome o ubiquinol oxidase subunit III): part of, IBA
- cyoD (cytochrome o ubiquinol oxidase subunit IV): part of, IBA
